PBK human kinase ARCHS4 coexpression
Homo sapiens, Enrichr library ARCHS4 Kinases Coexp

Set type: genes whose expression correlates most with the named gene across public RNA-seq samples
Resource: http://amp.pharm.mssm.edu/archs4

Genes (299):
BRCA1, DEPDC1B, BARD1, HASPIN, BRCA2, OIP5, HMMR, PPIL1, BUB1B, CDCA5, KNSTRN, MASTL, CDC20, SUV39H2, RFWD3, TRIM59, MCM3, WDR76, ORC1, RUMY3, STIL, EZH2, PRIM1, PSMC3IP, HSPD1,
ZWINT, CCT4, SGO1, CBX3, RUMY2, AC010900.2, SMC1A, GTSE1, TARS1, NCAPD2, NSUN2, E2F8, CCNF, BORA, EIF2S1, TUBB, DARS2, CDK2, CCT3, MCM4, ARL6IP1, VRK1, RAD54B, RAD21, CCT5,
LMNB2, DDX21, ANLN, BUB1, NEDD1, ASPM, CDCA4, TRIP13, CKAP2, GINS2, RFC5, TICRR, XRCC6, RRM1, SASS6, H2AZ1, ERH, DDIAS, CENPM, ESCO2, PPIA, NUF2, CKS2, TTK, KIF15,
FOXM1, CIT, SRPK1, PA2G4, WDHD1, ILF2, SMC2, KIF4A, CCT2, POLE2, ECT2, KIF2C, SGO2, XPO1, LDHB, HJURP, MELK, GMNN, NDC80, RBBP8, SUPT16H, DHFRP1, LIN9, EXO1, SSRP1,
FANCI, TK1, DNAJC9, RCC1, KNL1, AURKB, CCT8, CEP85, KPNB1, RACGAP1, MCM8, NUP155, PRKDC, NSD2, CKAP2L, MCM10, FBXO5, KIF18B, UBE2T, BZW1, PSRC1, IPO5, MTHFD2, NDC1, CENPI,
CDCA8, LBR, MAD2L1, HAT1, CCNB2, SPDL1, TUBA1B, NCAPG, FEN1, RUMY1, CCNB1, NUP188, TMEM106C, HMGB1, MKI67, CDC45, SHCBP1, SF3B3, MRTO4, KIF18A, PTTG1, NCAPD3, CENPK, KIF23, CDKN3,
RAD54L, HYLS1, PSMA4, TUBB4B, UBR7, TIMELESS, IQGAP3, UBA2, NCAPG2, TOPBP1, PARPBP, TRAIP, SACK1D, CTPS1, PLK4, SPC24, NONO, CENPE, LDHA, BUB3, RANBP1, USP1, RBBP7, ARHGAP11A, RAD51AP1,
PIMREG, G2E3, IARS1, APOBEC3B, PRR11, CDC6, CENPA, CSE1L, CTNNAL1, UBE2S, CLSPN, NUSAP1, CKS1B, MIS18A, ESPL1, TPX2, CENPQ, RNASEH2A, PRC1, CENPU, CCT6A, ABCE1, MCM7, SYNCRIP, PTGES3,
CENPF, TCF19, KIF22, KIF20A, ATAD2, GAS2L3, PAICS, SNRPD3, BRIX1, SAPCD2, CDCA3, NEMP1, TFDP1, KIF14, DTYMK, ERCC6L, GPSM2, RRM2, MCM6, SAE1, MYBL2, RFC3, CIP2A, KIF20B, TOP2A,
POLA2, GART, CDCA2, MND1, CCT7, RFC4, DLGAP5, MCM2, TUBG1, CENPO, HMGN2, TYMS, MZT1, AHCY, KIF11, DTL, EPRS1, LRR1, RUMY4, TMPO, HMGB2, BIRC5, ZNF367, DBF4, DIAPH3,
CCNA2, PSMD2, CCDC18, STIP1, PHF19, UBE2C, SKA3, KNTC1, INCENP, POLA1, SMC3, MIS18BP1, POC1A, HNRNPF, NEIL3, NUP37, CKAP5, MTFR2, CENPN, NME1, FANCD2, IPO7, SPAG5, KIFC1, CEP55,
NCAPH, PSMD14, AURKA, KCTD9, KPNA2, DEK, TROAP, SMC4, DHFR, GINS1, PCNA, MGME1, NUP205, C5orf34, NEK2, DEPDC1, PCLAF, CDC25C, TCP1, HNRNPR, RAN, PLK1, ZWILCH, GLO1
